# alveolar capillary dysplasia with misalignment of pulmonary veins

Organism: Homo sapiens
Source: GenCC gene-disease validity submissions

Genes (1):
- FOXF1 (forkhead box F1): strong (autosomal dominant, Labcorp Genetics (formerly Invitae)) PMID:19500772 PMID:23505205; supportive (autosomal dominant, Orphanet) PMID:19500772 PMID:23505205; definitive (autosomal dominant, G2P); strong (autosomal dominant, PanelApp Australia) PMID:19500772 PMID:23505205

Identifier: MONDO:0009934
